Organism: Homo sapiens
Source: miEAA, miRPathDB GO Biological process mature

microRNAs (5):
- hsa-miR-1181
- hsa-miR-125a-5p
- hsa-miR-205-5p
- hsa-miR-223-3p
- hsa-miR-29b-1-5p

microRNA set: growth hormone receptor signaling pathway via JAK-STAT
